PMC10363146-41598 2023 38681 MOESM1 ESM.pdf-429-MAP4K1 MAP4K1
Homo sapiens, Enrichr library Rummagene kinases

Study: PMC10363146
Set type: gene sets mined from supplementary tables of open-access papers
Resource: https://rummagene.com/

Genes (21):
CALD1, CALU, CCDC120, CD48, CDC42EP5, CLEC7A, COL8A2, CXCR3, CYTH4, DSE, FAM110A, FAM53C, FST, H2AX, HOPX, ISG20L2, OR10K2, PPARD, SH2D1A, SMPDL3B, TCEAL7
